fatty acid beta-oxidation using acyl-CoA dehydrogenase
Canis lupus familiaris, Gene Ontology annotations

A fatty acid beta-oxidation pathway in which the initial step of each oxidation cycle, which converts an acyl-CoA to a trans-2-enoyl-CoA, is catalyzed by acyl-CoA dehydrogenase; the electrons removed by oxidation pass through the respiratory chain to oxygen and leave H2O as the product. Fatty acid beta-oxidation begins with the addition of coenzyme A to a fatty acid, and ends when only two or three carbons remain (as acetyl-CoA or propionyl-CoA respectively).

Identifier: GO:0033539
Parent terms: is a fatty acid beta-oxidation
Aspect: biological process
Evidence codes: IBA biological aspect of ancestor; IEA electronic annotation

Genes annotated directly (2):
- ETFDH (electron transfer flavoprotein dehydrogenase): involved in, IEA
- GCDH (glutaryl-CoA dehydrogenase): involved in, IEA

Genes annotated directly: involved in, IBA; IEA (6):
- ACAD11 (acyl-CoA dehydrogenase family member 11)
- ETFA (electron transfer flavoprotein subunit alpha)
- ACADS (acyl-CoA dehydrogenase short chain)
- ETFB (electron transfer flavoprotein subunit beta)
- ACADL (acyl-CoA dehydrogenase long chain)
- ACADM (acyl-CoA dehydrogenase medium chain)
